N-acylglucosamine 2-epimerase activity
Homo sapiens, Gene Ontology annotations

Catalysis of the reaction: N-acyl-D-glucosamine = N-acyl-D-mannosamine.

Identifier: GO:0050121
Parent terms: is a racemase and epimerase activity, acting on carbohydrates and derivatives
Aspect: molecular function
Evidence codes: IBA biological aspect of ancestor; IDA direct assay; IEA electronic annotation; IMP mutant phenotype; ISS sequence or structural similarity

Genes annotated directly (1):
- RENBP (renin binding protein): enables, IMP PMID:10502668; IDA PMID:12499362; IDA PMID:9990133; IEA; 2 more
